# filamentous growth

Organism: Candida albicans SC5314
Source: Candida Genome Database phenotype annotations
Aspect: observable

Growth in a threadlike, filamentous shape.

Genes whose perturbation gives this phenotype (1):
- PSD1 (phosphatidylserine decarboxylase 1): null, homozygous diploid, classical genetics, Spider plus 1 mM ethanolamine, phenotype additive in combination with psd2 null PMID:20132453; null, homozygous diploid, classical genetics, YPD plus 10% serum, phenotype additive in combination with psd2 null PMID:20132453

Identifier: APO:0000027
Parent terms: is a development
